iModulon: FruR iModulon
Species: Bacillus subtilis 168
Database: iModulonDB, dataset modulome
Regulator: FruR
Category: Carbon Metabolism
Overlap with the known regulon: precision 100%, recall 100%
Method: independent component analysis of an RNA expression compendium
Expression variance explained: 0.18%

Member genes:
- fruR (BSU_14380): transcription repressor [Transcription]
- fruK (BSU_14390): fructose-1-phosphate kinase [Carbohydrate transport and metabolism]
- fruA (BSU_14400): fructose-specific [[category|SW 1.2.2|PTS]], EIIABC [Carbohydrate transport and metabolism]
